Organism: Homo sapiens
Source: miEAA, GO Annotations indirect mature

microRNAs (1):
hsa-miR-9-5p

microRNA set: regulation of diacylglycerol biosynthetic process (GO:1900480)
